acquired metabolic disease
Saccharomyces cerevisiae S288C, Alliance of Genome Resources disease annotations

A disease of metabolism that has material basis in enzyme deficiency or accumulation of enzymes or toxins which interfere with normal function due to an endocrine organ disease, organ malfunction, inadequate intake, dietary deficiency, or malabsorption.

Identifier: DOID:0060158
Parent terms: is a disease of metabolism
Child terms with annotated genes: mineral metabolism disease (70); metabolic acidosis (16); hyperprolactinemia (2); hyperuricemia (6); nutrition disease (171); Reperfusion Injury (56)
Evidence codes: IEA electronic annotation

Associated genes (3):
- INO1 (inositol-3-phosphate synthase INO1): implicated via orthology, IEA based on Inos (Dme)
- VPS73 (putative sugar transporter): implicated via orthology, IEA based on SLC2A4 (Hsa)
- VVS1 (Vvs1p): implicated via orthology, IEA based on SLC2A4 (Hsa)

Further genes annotated to more specific terms (271):
BDF2, RPS6A, TDH1, GPI18, GLR1, PTP1, TRM732, MPH1, SSA2, AMD2, EKI1, GFA1, RHO1, AQY3, PTR2, SIR2, CKI1, ISU2, TOR2, RPS6B, YPR1, GPA2, ACC1, GCD11, KEL1,
YPK1, COX5A, TRM5, ESA1, SSA4, NGK1, GPA1, CYS4, SPO20, HST2, YCF1, IRC24, TAD1, PHO8, PAH1, ALO1, BI2, YJL163C, TSA2, CAB1, EST2, BNI4, ALD6, MHT1, SEC61,
BDF1, FOL2, PAN1, SIS2, NOP13, TRE2, BPT1, SKO1, SCP1, PHO89, GPH1, BI4, EMI2, YPT7, KEL2, MIF2, SEC16, ICT1, PEP4, RNH203, OGG1, CAB5, KSS1, LAS1, YHB1,
SOD1, FUS3, TDH3, MGM1, YPK3, BCS1, YLL053C, TYE7, PLC1, FRE8, COF1, AGX1, HSV2, YJR096W, ASC1, GWT1, KEX2, TIF6, ADP1, YOR289W, PTC5, DPL1, CAB3, YKE4, BAS1,
PKC1, ATP2, NHP10, SMF1, AQY1, GTR2, FAT1, AAT2, AIM14, VHS3, HYM1, SEC18, FPS1, RPC19, IRA1, CPA2, GLK1, TSA1, ATG18, LCB4, SSA1, NSR1, YMR085W, MAM3, ZWF1,
MPT5, FZO1, SNF1, ACS1, AAT1, LPD1, DBP2, ECM14, HOS1, YMR084W, GRH1, HRP1, HMG1, CMR3, GLN1, PDE2, YPK2, MZM1, SSA3, SCH9, TEP1, ATP16, MET12, MEP2, LTP1,
ALD5, HSF1, NPP2, HDA1, SYG1, IZH1, PTP3, TRE1, COX5B, STH1, ERG24, SSH1, RTS1, PUF3, FRE5, SEC9, TLG2, LCB5, ACP1, BOR1, CCC2, BI3, CAB4, SIN3, APS2,
NUG1, MYO1, HTA1, PUB1, PHO85, GCY1, KAR2, RAD26, FOX2, GPI13, YOL075C, SMF3, RRP12, GTT2, ALR1, RNH201, POX1, FRE7, FAA2, ABP1, IFA38, ISU1, NSG2, SSP120, IZH2,
ATP3, LSC1, CCL1, RAD10, FUN26, SMF2, MRPS16, HST1, SUI2, DHR2, HMX1, UFD4, GYP6, POL30, COB, KAE1, HMS1, ACS2, CLD1, VPS70, ALD4, VPS13, MET13, IRS4, SOD2,
GEF1, CAT2, ARE2, ERG10, SMB1, CAK1, HXK1, NPP1, NRE1, QNS1, HEM2, AIM25, SNF2, TDH2, TOR1, NSE3, RNH202, MSW1, FKH1, RPT5, ERG13, PER1, ARA1, PET9, FMS1,
ECM38, TOK1, CNE1, ECM18, BNA6, NSG1, CYS3, ARG3, MPC1, SAH1, HFA1, IRA2, HXK2, HEM1, ARE1, GRE3, HMG2, SSN2, YFH1, IZH3, AAH1
